PMC4450280 F7
Homo sapiens, Enrichr library PFOCR Pathways 2023

Study: PMC4450280
Set type: genes read from a pathway figure of a published paper
Resource: https://pfocr.wikipathways.org/

Genes (21):
- ROCK1 (Rho associated coiled-coil containing protein kinase 1)
- JUN (Jun proto-oncogene, AP-1 transcription factor subunit)
- ITGB8 (integrin subunit beta 8)
- ITGB1 (integrin subunit beta 1)
- CRK (CRK proto-oncogene, adaptor protein)
- ROCK2 (Rho associated coiled-coil containing protein kinase 2)
- CDC42 (cell division cycle 42)
- ITGB2 (integrin subunit beta 2)
- MAPK9 (mitogen-activated protein kinase 9)
- RHOB (ras homolog family member B)
- RAC2 (Rac family small GTPase 2)
- ITGB6 (integrin subunit beta 6)
- ITGB4 (integrin subunit beta 4)
- ITGB5 (integrin subunit beta 5)
- MAPK8 (mitogen-activated protein kinase 8)
- RHOA (ras homolog family member A)
- CRKL (CRK like proto-oncogene, adaptor protein)
- ITGB3 (integrin subunit beta 3)
- RAC3 (Rac family small GTPase 3)
- ITGB7 (integrin subunit beta 7)
- MYL6 (myosin light chain 6)
